# 15812645-Table1

Organism: Homo sapiens
Source: Harmonizome dataset GeneSigDB Published Gene Signatures
Set type: PubMedID
Association: gene-PubMedID associations by PubMedID of publication reporting gene signature
Measurement: association by data aggregation

Genes (14):
IFNA4, IL10, IL12A, IL12B, IL15, IL18, IL2, IL4, IL5, IL6, IL7, TNF, TNFRSF1B, TNFSF10

Study: PMID:15812645
Link: http://genesigdb.org/genesigdb/signaturedetail.jsp?signatureId=15812645-Table1
